# nerve ring

Organism: Caenorhabditis elegans
Source: WormBase anatomy annotations

the most extensive region of neuropil in the animal, consists of a large toroidal bundle of processes.

Genes expressed here (269):
- clh-2: WBPaper00003797; WBPaper00004423
- klp-4: WBPaper00006525; WBPaper00041360; WBPaper00053617
- lgc-58: WBPaper00015370
- ins-21: WBPaper00004623
- snb-1: WBPaper00006525; WBPaper00003641 | enriched, WBPaper00029359
- ncap-1: WBPaper00053622
- sax-1: WBPaper00004340
- drp-1: WBPaper00003790
- srgp-1: WBPaper00037900
- cdc-42: WBPaper00045004
- tpp-2: partial, WBPaper00031090
- cav-1 (Caveolin;Caveolin-1): WBPaper00054796
- lin-7: WBPaper00060988
- pam-1: WBPaper00006165
- ehbp-1: WBPaper00036404
- tth-1: WBPaper00023907
- yop-1: WBPaper00006525; WBPaper00038444 | enriched, WBPaper00029359
- ppk-1: WBPaper00006525; WBPaper00029345 | enriched, WBPaper00029359
- cle-1: WBPaper00004615
- unc-38 (Acetylcholine receptor subunit alpha-type unc-38): WBPaper00027089
- daf-18 (Phosphatidylinositol 3,4,5-trisphosphate 3-phosphatase and dual-specificity protein phosphatase daf-18): WBPaper00035407
- itsn-1: WBPaper00031112
- rhgf-1: partial, WBPaper00006266
- K10B3.1: WBPaper00036040 | enriched, WBPaper00029359
- lgc-55: WBPaper00048522
- lin-10 (Protein lin-10): WBPaper00006525; WBPaper00003566; WBPaper00060988
- gar-3: partial, WBPaper00029114
- pan-1: WBPaper00042412
- egl-20: WBPaper00055028
- nab-1: WBPaper00028874
- dao-5: WBPaper00006525; WBPaper00045135
- exoc-7 (Exocyst complex component 7): WBPaper00040841
- sdn-1: WBPaper00024413; WBPaper00026825; WBPaper00027618
- cri-2: WBPaper00056623
- ehs-1 (Eps15 (endocytosis protein) Homologous Sequence): WBPaper00004812
- arrd-15: WBPaper00066112
- oig-4: WBPaper00038066
- mab-20: partial, WBPaper00003939
- rpom-1: WBPaper00056936
- dyn-1 (Dynamin): WBPaper00002892; WBPaper00003275 | enriched, WBPaper00029359
- unc-115: WBPaper00004523
- fat-1 (Omega-3 fatty acid desaturase fat-1): WBPaper00044659
- daf-1 (Cell surface receptor daf-1): WBPaper00004282
- sad-1: WBPaper00006525; WBPaper00004523 | enriched, WBPaper00029359
- tyms-1: WBPaper00040804
- kin-18: enriched, WBPaper00029359 | partial, WBPaper00005033
- uggt-1: WBPaper00006525; WBPaper00031857 | enriched, WBPaper00029359
- kpc-1: WBPaper00045044
- syd-1: WBPaper00005543
- cwc-15: WBPaper00038444 | enriched, WBPaper00029359
- nca-2: WBPaper00030757
- unc-71: WBPaper00005955
- sec-6: WBPaper00040841
- ipgm-1: WBPaper00024424
- vab-1: WBPaper00035407
- unc-10: WBPaper00004891 | enriched, WBPaper00029359
- cct-1: WBPaper00002985
- daf-14: WBPaper00003883
- qui-1: WBPaper00006481
- tomm-40 (Mitochondrial import receptor subunit TOM40 homolog): WBPaper00006525; WBPaper00038075
- unc-73: WBPaper00006525; WBPaper00026785
- glb-33: WBPaper00046434
- spg-20: WBPaper00006525; WBPaper00053550
- clp-1: WBPaper00040962 | enriched, WBPaper00029359
- lam-3 (Laminin subunit alpha lam-3): WBPaper00006014
- epn-1: WBPaper00006525; WBPaper00043929 | enriched, WBPaper00029359
- znf-207: WBPaper00051282
- hda-2 (Putative histone deacetylase 2): WBPaper00062159
- ceh-74: WBPaper00006525 | partial, WBPaper00029055
- aldo-1: WBPaper00006525; WBPaper00038444 | enriched, WBPaper00029359
- smf-1: WBPaper00035485
- odr-2: WBPaper00004498
- cnx-1: WBPaper00006525; WBPaper00031857
- ida-1: WBPaper00004433; WBPaper00004518; WBPaper00013484 | enriched, WBPaper00029359 | partial, WBPaper00004433
- glp-1 (glp-1/Notch intracellular domain): partial, WBPaper00041920
- sax-7: WBPaper00004840; WBPaper00026686
- mig-5: partial, WBPaper00027345
- mec-12: WBPaper00006525 | partial, WBPaper00003414
- fat-4: WBPaper00044659
- rer-1: WBPaper00006525; WBPaper00036040 | enriched, WBPaper00029359
- zag-1: WBPaper00006525 | enriched, WBPaper00029359 | partial, WBPaper00029055
- unc-33: WBPaper00026866; WBPaper00049389 | enriched, WBPaper00029359
- plx-1: partial, WBPaper00005257
- ptp-1: WBPaper00005184
- lis-1 (Lissencephaly-1 homolog): WBPaper00006525; WBPaper00004895
- lgc-41: WBPaper00064696
- gid-8: WBPaper00006525; WBPaper00038444 | enriched, WBPaper00029359
- hid-1: WBPaper00005281; WBPaper00006103; WBPaper00037804
- emb-9 (Collagen alpha-1(IV) chain): WBPaper00049314
- num-1: WBPaper00031894
- tba-1: WBPaper00002176
- npr-4: WBPaper00049336
- ape-1: uncertain, WBPaper00036040
- exc-7: WBPaper00003609
- frpr-3: WBPaper00049336
- unc-32: WBPaper00004842
- unc-79: WBPaper00031592
- vab-9: WBPaper00005969
- sng-1: WBPaper00004838
- gpa-12: partial, WBPaper00006266
- K08C7.4: WBPaper00061405
- fbl-1: enriched, WBPaper00029359 | partial, WBPaper00026765
- gsa-1 (Guanine nucleotide-binding protein G(s) subunit alpha): WBPaper00002864
- klp-20: WBPaper00006525; WBPaper00065085
- nid-1: WBPaper00004414; WBPaper00056581
- vab-2 (Ephrin RBD domain-containing protein): WBPaper00003843
- sam-4: WBPaper00045884
- mec-6: partial, WBPaper00005591
- rpia-1: partial, WBPaper00002318
- snt-1: WBPaper00001750
- exp-2: enriched, WBPaper00029359 | partial, WBPaper00003840
- set-2: WBPaper00060014
- pptr-1: WBPaper00006525; WBPaper00032946
- C05G5.1: WBPaper00029055; WBPaper00038444
- gst-5: WBPaper00037704
- unc-43: WBPaper00006525; WBPaper00003765 | enriched, WBPaper00029359
- atgl-1: WBPaper00060484
- F13B12.1: WBPaper00038444 | enriched, WBPaper00029359
- aex-2: WBPaper00032261
- nck-1: WBPaper00006525; WBPaper00038275 | enriched, WBPaper00029359
- drn-1: WBPaper00006525; WBPaper00041405
- madd-4: WBPaper00006525; WBPaper00045348
- bec-1: WBPaper00029139 | enriched, WBPaper00029359
- cho-1: WBPaper00003947
- oga-1: WBPaper00036418
- cfz-2: partial, WBPaper00028754
- dnc-2 (putative dynactin subunit 2): WBPaper00038444
- pitr-1: WBPaper00049853
- ztf-7: WBPaper00041419
- unc-104: WBPaper00006525; WBPaper00004704 | enriched, WBPaper00029359
- che-3: WBPaper00004136
- mom-5 (Protein mom-5): WBPaper00053617 | partial, WBPaper00028754
- cam-1 (Tyrosine-protein kinase receptor cam-1): WBPaper00053617 | partial, WBPaper00003851
- mek-1 (Dual specificity mitogen-activated protein kinase kinase mek-1): WBPaper00004381
- rac-2: WBPaper00005607
- dsh-1: WBPaper00053617 | enriched, WBPaper00029359
- slo-2: WBPaper00006525; WBPaper00004344 | enriched, WBPaper00029359
- unc-77: WBPaper00030757; WBPaper00031592
- hda-4: WBPaper00005287
- nape-2: WBPaper00046049
- unc-16: WBPaper00005014
- egl-6: WBPaper00027104
- ace-2 (Carboxylic ester hydrolase): WBPaper00006040
- unc-80: WBPaper00031592
- apa-2: WBPaper00053622
- unc-55: WBPaper00003317
- lin-2: WBPaper00049582; WBPaper00060988
- nra-4: WBPaper00006525; WBPaper00034730 | enriched, WBPaper00029359
- phaf-1 (PHAF1 protein T01G9.2): WBPaper00066888
- ser-1: WBPaper00006180; WBPaper00028900
- acr-8: WBPaper00026635
- ric-4: WBPaper00006136
- lin-14 (Protein lin-14): partial, WBPaper00001137; WBPaper00001468
- mab-10: WBPaper00040121
- unc-11: WBPaper00003600
- mfsd-6: WBPaper00006525; WBPaper00046944
- ceh-13: WBPaper00041920 | partial, WBPaper00029055
- ncam-1: WBPaper00059984
- hlh-3: WBPaper00031977
- F47D12.6: WBPaper00046360
- rpm-1: WBPaper00006525; WBPaper00004146; WBPaper00064571 | enriched, WBPaper00029359
- unc-1 (Band 7 domain-containing protein;Protein unc-1): WBPaper00004649
- eat-20: WBPaper00003907
- unc-60: WBPaper00005824
- atg-13: WBPaper00033109
- pfn-1: WBPaper00026958
- acr-5: WBPaper00006315
- let-413: WBPaper00004214
- egl-4: WBPaper00004562
- cah-4: WBPaper00035094
- ife-2: WBPaper00036364 | enriched, WBPaper00029359
- rtfo-1: WBPaper00006525; WBPaper00038444 | enriched, WBPaper00029359
- ebax-1: WBPaper00044158
- ppm-1.A: WBPaper00006525; WBPaper00040220
- rhgf-2: partial, WBPaper00040835
- unc-29: WBPaper00024414
- amph-1: WBPaper00006525; WBPaper00035466
- unc-61: WBPaper00006087
- tph-1: WBPaper00031671
- lgg-1: WBPaper00006525; WBPaper00029139; WBPaper00038444; 2 more
- ceh-23: enriched, WBPaper00029359 | partial, WBPaper00029055
- unc-44: WBPaper00006525; WBPaper00049389
- jph-1: partial, WBPaper00005001
- avr-14: WBPaper00003954
- bcat-1: WBPaper00006525; WBPaper00038444 | enriched, WBPaper00029359
- ags-3: WBPaper00040078 | enriched, WBPaper00029359
- ins-9: WBPaper00004623
- let-60: WBPaper00065908
- elo-6: WBPaper00024532
- mpz-1: partial, WBPaper00028370
- ins-18: WBPaper00004623
- unc-64: WBPaper00003101
- unc-2: WBPaper00006005
- phm-2: WBPaper00056538
- unc-17: WBPaper00001770
- apm-1: WBPaper00004278
- glr-2: WBPaper00025093
- lron-5: partial, WBPaper00005281
- nhr-40: WBPaper00028428
- unc-119: WBPaper00002306; WBPaper00002632 | enriched, WBPaper00029359
- fmi-1: WBPaper00037648; WBPaper00040906; WBPaper00052967; 1 more
- rsbp-1: WBPaper00035489; WBPaper00038444
- vem-1: partial, WBPaper00024484
- exc-9: WBPaper00031650
- nefr-1: WBPaper00058719
- mir-86: partial, WBPaper00036050
- mod-5: WBPaper00038521
- ilys-2: WBPaper00049981
- ptl-1: WBPaper00042160 | enriched, WBPaper00029359
- unc-49: WBPaper00005798
- cul-2: partial, WBPaper00003829
- gei-8: WBPaper00042128
- casy-1: WBPaper00006525 | enriched, WBPaper00029359 | partial, WBPaper00032995
- ubq-2: WBPaper00002284
- unc-53: WBPaper00005353 | enriched, WBPaper00029359
- nduf-7: WBPaper00006525; WBPaper00046863
- unc-76: WBPaper00002751
- unc-41: WBPaper00006525; WBPaper00041308 | enriched, WBPaper00029359
- reps-1 (REPS (RalBP1-associated Eps domain-containing protein) homolog): WBPaper00044183
- egl-3: WBPaper00006525; WBPaper00005776 | enriched, WBPaper00029359
- atg-9: WBPaper00062134
- ced-10: WBPaper00005004
- ins-11: WBPaper00053664 | partial, WBPaper00004623
- let-7: WBPaper00041775
- bkip-1: WBPaper00037877
- unc-31: WBPaper00064629
- rbm-26: WBPaper00006525; WBPaper00030963
- timp-1: WBPaper00056623
- ret-1: WBPaper00050392
- spas-1: WBPaper00053032
- vab-10: WBPaper00005913
- lev-1: WBPaper00027089
- pck-1: WBPaper00059520
- pad-2: WBPaper00024260
- let-23: WBPaper00060988
- icd-1: WBPaper00006037
- pmk-2: WBPaper00046439
- pkd-2: WBPaper00003680; WBPaper00031505
- ctn-1: WBPaper00037625
- hsp-90: WBPaper00033089; WBPaper00043909
- flp-3 (TPLGTMRF-amide): WBPaper00005776; WBPaper00062108
- kgb-1: WBPaper00046151
- smp-1: partial, WBPaper00025240
- mgl-3: WBPaper00046658
- rbf-1: WBPaper00004976
- mgl-2: WBPaper00046658
- hsp-16.2: partial, WBPaper00006188
- pkc-2: WBPaper00002733 | enriched, WBPaper00029359
- efn-4: WBPaper00049274
- kcnl-2: WBPaper00044193
- ptrn-1 (Patronin (microtubule-binding protein) homolog): WBPaper00044914
- pxf-1: WBPaper00064955
- hmr-1: WBPaper00055566
- lev-9 (Protein lev-9): WBPaper00035247
- kal-1: partial, WBPaper00005236
- hlh-30: WBPaper00042262
- feh-1: WBPaper00005169
- daf-2: WBPaper00040492; WBPaper00045124
- ham-1: WBPaper00041419
- mgl-1 (G-protein coupled receptors family 3 profile domain-containing protein;putative metabotropic glutamate receptor mgl-1): WBPaper00046658
- rab-10: WBPaper00027018
- dgk-3: partial, WBPaper00002318
- acr-2: WBPaper00042164
- ckr-1: partial, WBPaper00031090
- unc-40: WBPaper00057287
- arr-1: WBPaper00006525; WBPaper00025173
- rfp-1: WBPaper00006398
- slo-1: WBPaper00005015; WBPaper00040459
- dpl-1: WBPaper00041419

Genes expressed here: WBPaper00006525 (237):
ldh-1, bbs-1, cel-1, ZK1067.4, unc-13, ubc-20, F53E4.1, npp-19, mec-2, did-2, tag-196, pes-7, pat-2, pbrm-1, bug-1, pde-2, rpl-34, cnb-1, srab-14, dog-1, rab-30, glb-18, apb-1, tbc-16, yju-2,
nhl-2, arl-13, cls-1, rege-1, C35D10.12, sahd-1, pgp-4, rnr-1, prel-1, nas-11, E02D9.1, vps-32.2, ceh-88, arl-1, eat-4, npr-13, lin-40, svh-5, M03E7.1, ampd-1, acs-19, ser-3, F26A1.7, lin-24, myrf-1,
srbc-58, pnk-4, rpt-5, tap-1, Y53C12B.1, srb-16, dhs-9, lhpp-1, wwp-1, T05H10.1, scrm-3, R02E12.4, npp-18, rgs-1, ddx-17, ipla-6, rpl-11.2, nstp-2, mec-8, dcap-1, swsn-7, dyf-7, atg-2, R53.5, F08G12.1,
rsp-1, unc-63, ari-1.1, F28A10.1, cash-1, tli-1, gsp-1, oig-1, gpa-7, octr-1, sra-11, F53B1.2, cest-31, his-64, vps-36, erfa-3, ifta-1, Y71F9AL.9, ife-4, pad-1, eif-2gamma, sto-1, srsx-30, asna-1, bbs-8,
pxd-1, srab-4, unc-36, rskn-2, rab-1, C16C10.4, nte-1, unc-116, wdr-5.2, eif-1, nlg-1, ham-3, T28D6.4, mstr-1, scd-2, nhr-20, algn-5, ser-5, vav-1, mboa-6, crh-2, snf-11, lmd-3, srab-12, F53C11.5,
mrps-23, taf-5, F56C9.10, tbc-18, djr-1.2, soap-1, nas-39, cul-5, egl-2, Y75B8A.7, uaf-2, nlp-43, pinn-1, kap-1, fat-2, sym-4, D2007.2, nob-1, ZK287.1, chin-1, dnc-5, T04B8.5, T28D9.1, glc-4, sknr-1,
tep-1, hinf-1, klp-13, klc-2, nssp-7, prps-1, eif-2Bepsilon, glrx-21, cav-2, Y54F10AL.1, soc-2, cdc-73, shc-1, tax-4, stau-1, mecr-1, nmt-1, mai-2, glc-3, cct-7, daf-31, nhr-17, imph-1, dgk-1, cca-1,
F36D4.5, vps-37, ZC506.1, appg-1, pifk-1B, parg-1, F33H2.3, tbc-8, R02F2.1, rpl-12, dsh-2, paa-1, git-1, ZC13.1, C55H1.1, vps-32.1, aagr-3, obr-4, hpo-29, ccdc-47, aat-1, T10B5.2, mccc-1, apm-3, tyra-3,
srz-42, frm-8, adah-1, sel-9, nhx-8, dhhc-4, smk-1, sftb-2, ldp-1, spk-1, tes-1, twk-46, emr-1, unc-70, emb-5, grl-8, rpn-8, ceh-5, T24H10.1, rga-6, lurp-1, smo-1, vps-52, R11.3, peli-1,
cdgs-1, pabp-2, C18F10.7, gly-12, wdr-23, Y73F8A.5, anat-1, fath-1, pamn-1, dyf-3, ZK829.7, Y48C3A.1

Genes expressed here: WBPaper00006525 | enriched, WBPaper00029359 (104):
- abts-1 (Anion exchange protein)
- acl-8 (Phospholipid/glycerol acyltransferase domain-containing protein)
- add-1 (Adducin-related protein 1;Class II aldolase/adducin N-terminal domain-containing protein)
- amt-3 (Putative ammonium transporter 3)
- arf-1 (ADP-ribosylation factor 1-like 2)
- atg-18 (Autophagy-related protein 18)
- atp-2 (ATP synthase subunit beta, mitochondrial)
- bltp-2 (FMP27/BLTP2/Hobbit GFWDK motif-containing RBG unit domain-containing protein)
- bris-1 (SEC7 domain-containing protein)
- C03A3.2 (Transmembrane protein 104 homolog)
- C08B6.8 (Exonuclease domain-containing protein;putative oligoribonuclease)
- C32F10.8 (alanine transaminase)
- cap-1 (F-actin-capping protein subunit alpha)
- cbp-1 (Protein cbp-1)
- ceh-48 (One cut domain family member)
- cmk-1 (Calcium/calmodulin-dependent protein kinase type 1)
- cpna-2 (Copine family protein 2)
- ddr-2 (Discoidin domain-containing receptor tyrosine kinase B)
- dgk-4 (Diacylglycerol kinase)
- dis-3 (putative exosome complex exonuclease RRP44)
- dlat-1 (Dihydrolipoyllysine-residue acetyltransferase component of pyruvate dehydrogenase complex, mitochondrial)
- eat-17 (Rab GTPase-activating protein eat-17)
- eif-3.L (Eukaryotic translation initiation factor 3 subunit L)
- enol-1 (Enolase)
- erd-2.1 (ER lumen protein-retaining receptor erd-2.1)
- erp-44.1 (Thioredoxin domain-containing protein)
- F35A5.8 (BAR domain-containing protein;SH3 domain-containing GRB2-like protein B1)
- F35D11.3 (putative membrane protein F35D11.3)
- frm-4 (FERM domain-containing protein)
- fubl-1 (K Homology domain-containing protein)
- gid-1 (B30.2/SPRY domain-containing protein;CTLH domain-containing protein)
- gsp-2 (Serine/threonine-protein phosphatase PP1-beta)
- haly-1 (Histidine ammonia-lyase)
- hex-1 (Beta-hexosaminidase A)
- hmg-1.2 (High mobility group protein 1.2)
- hmg-11 (HMG)
- hrg-13 (Heme Responsive Gene)
- isp-1 (Cytochrome b-c1 complex subunit Rieske, mitochondrial)
- kdin-1 (KAP NTPase domain-containing protein)
- kel-3 (BTB domain-containing protein)
- kin-19 (Casein kinase I isoform alpha)
- let-19 (Mediator of RNA polymerase II transcription subunit 13)
- let-92 (Serine/threonine-protein phosphatase 2A catalytic subunit)
- lim-4 (LIM/homeobox protein lim-4)
- maea-1 (E3 ubiquitin-protein transferase MAEA)
- metl-1 (tRNA (guanine-N(7)-)-methyltransferase)
- mig-38 (Abnormal cell migration protein 38)
- miz-1 (SP-RING-type domain-containing protein;Zmiz1 N-terminal tetratricopeptide repeat domain-containing protein)
- mthf-1 (putative methylenetetrahydrofolate reductase (NADPH))
- ndua-5 (putative NADH dehydrogenase)
- nekl-3 (Serine/threonine-protein kinase nekl-3)
- nnt-1 (NAD(P) transhydrogenase, mitochondrial)
- nol-6 (Nucleolar protein 6)
- ntl-2.1 (NOT2/NOT3/NOT5 C-terminal domain-containing protein)
- paqr-2 (Adiponectin receptor protein)
- par-1 (Serine/threonine-protein kinase par-1)
- pcca-1 (Propionyl-CoA carboxylase alpha chain, mitochondrial)
- pdfr-1 (Calcitonin receptor-like protein 1)
- pgp-2 (ABC-type xenobiotic transporter)
- phac-1 (Phosphatase and actin regulator 2)
- pld-1 (Phospholipase)
- ppk-2 (1-phosphatidylinositol-5-phosphate 4-kinase)
- pptr-2 (Serine/threonine protein phosphatase 2A regulatory subunit)
- pqbp-1.1 (WW domain-containing protein)
- rab-6.2 (Ras-related protein rab-6.2)
- rap-2 (small monomeric GTPase)
- rpl-17 (Large ribosomal subunit protein uL22)
- rpl-32 (60S ribosomal protein L32)
- rpt-3 (putative 26S proteasome regulatory subunit 6B)
- rpy-1 (43 kDa receptor-associated protein of the synapse homolog)
- rsp-8 (RNA-binding protein;RRM domain-containing protein)
- rund-1 (RUN domain-containing protein)
- sams-3 (putative S-adenosylmethionine synthase 3)
- sdha-1 (Succinate dehydrogenase)
- siah-1 (E3 ubiquitin-protein ligase siah-1)
- sir-2.2 (NAD-dependent protein deacylase sir-2.2)
- snr-5 (putative small nuclear ribonucleoprotein F)
- snt-4 (C2 domain-containing protein)
- sre-6 (Serpentine receptor class epsilon-6)
- sta-1 (Signal transducer and activator of transcription 1)
- stdh-1 (Putative steroid dehydrogenase 1)
- sti-1 (Stress-induced-phosphoprotein 1)
- stn-1 (Syntrophin-1)
- tax-6 (Serine/threonine-protein phosphatase 2B catalytic subunit)
- tbc-11 (Rab GTPase-activating protein tbc-11)
- tceb-3 (Transcription elongation factor B polypeptide 3)
- tent-5 (polynucleotide adenylyltransferase)
- tre-2 (Trehalase)
- tsg-101 (Tumor susceptibility gene 101 protein)
- ttyh-1 (Protein tweety homolog 1)
- twk-6 (Potassium channel domain-containing protein)
- unc-101 (AP-1 complex subunit mu-1-I;MHD domain-containing protein)
- unc-26 (Synaptojanin)
- unc-57 (Endophilin-A homolog)
- usp-39 (Ubiquitin carboxyl-terminal hydrolase 39)
- vdac-1 (putative voltage-dependent anion-selective channel)
- vha-15 (putative V-type proton ATPase subunit H 2)
- vig-1 (Hyaluronan/mRNA-binding protein domain-containing protein)
- W01A11.1 (Epoxide hydrolase;Microsomal epoxide hydrolase)
- xnp-1 (Transcriptional regulator ATRX homolog)
- Y32H12A.8 (WDR59/RTC1-like RING zinc finger domain-containing protein)
- Y47G6A.7 (Sugar phosphate transporter domain-containing protein)
- Y54G11A.7 (Tetratricopeptide repeat protein 38)
- Y69A2AR.18 (F-ATPase gamma subunit)

Genes expressed here: WBPaper00006525; WBPaper00038444 (7):
lnkn-1, prmt-1, cbpl-1, Y40B1B.7, W09C5.1, T10B11.6, F37H8.5

Genes expressed here: WBPaper00005281 (6):
- arrd-6 (Arrestin C-terminal-like domain-containing protein)
- F10E7.9 (Amino acid permease/ SLC12A domain-containing protein)
- rskd-1 (PX domain-containing protein)
- sel-2 (Putative neurobeachin homolog)
- T01H3.3 (MFS domain-containing protein)
- tmem-184 (Transmembrane protein 184B)

Genes expressed here: WBPaper00005776 (20):
- egl-21 (Carboxypeptidase E)
- flp-1 (SQPNFLRF-amide)
- flp-10 (FMRF-Like Peptide)
- flp-11 (SPLDEEDFAPESPLQ-amide)
- flp-12 (FMRF-Like Peptide)
- flp-13 (SPSAVPLIRF-amide)
- flp-14 (KHEYLRF-amide 4)
- flp-15 (FMRF-Like Peptide)
- flp-16 (GQTFVRF-amide)
- flp-17 (FMRF-Like Peptide)
- flp-18 (SVPGVLRF-amide 3)
- flp-19 (WANQVRF-amide)
- flp-2 (SPREPIRF-amide)
- flp-20 (FMRF-Like Peptide)
- flp-4 (FMRF-Like Peptide)
- flp-5 (GAKFIRF-amide)
- flp-6 (QQDSEVEREMM)
- flp-7 (TPMQRSSMVRF-amide 2)
- flp-8 (FMRF-Like Peptide)
- flp-9 (KPSFVRF-amide 2)

Genes expressed here: WBPaper00029055 (7):
- nhr-237 (NR LBD domain-containing protein)
- ctnb-1 (Beta-catenin-like protein 1 N-terminal domain-containing protein)
- ceh-58 (Homeobox domain-containing protein)
- oma-1 (CCCH-type zinc finger protein oma-1)
- tsct-1 (Protein tsct-1)
- egl-5 (Homeobox protein egl-5)
- ceh-2 (Homeobox protein ceh-2)

Genes expressed here: WBPaper00036040 (4):
- Y43F8B.2 (GSKIP domain-containing protein)
- F42A10.5 (Protein CDV3 homolog)
- tmie-1 (Transmembrane inner ear)
- C36C5.14 (T20D4.11-like domain-containing protein)

Genes expressed here: enriched, WBPaper00029359 (239):
copb-1 R07G3.8 let-2 ipp-5 let-721 alr-1 plc-1 Y32H12A.1 C50D2.7 idha-1 tns-1 ost-1 Y59C2A.2 tag-243 tsp-8 nhr-219 nhr-183 gck-2 T04A6.1 folt-1 F20D6.11 T09F3.2 idpp-12 R11F4.1 adk-1
hsp-110 mtss-1 mboa-1 serp-1.1 tre-3 rpsa-1 lin-39 tig-2 ajm-1 hel-1 gdh-1 vha-16 Y43F4A.1 bet-1 ptb-1 mlp-1 tiar-1 gana-1 unc-78 sft-4 atg-16.1 grd-14 mask-1 cnnm-3 Y73E7A.3
pccb-1 lin-11 C05D11.5 trmt-10C.2 anp-1 vps-13A cdh-4 cfim-1 osm-1 C17H11.6 F07B7.13 gspd-1 mtl-1 pat-10 gpx-5 K09A9.6 glna-2 dct-6 gpd-2 cerk-1 nas-25 F52D10.2 F09G2.8 gpa-10 let-756
ceh-33 abt-4 ZK792.4 B0280.7 mvk-1 nstp-4 lin-1 unc-52 hlh-1 atp-1 grd-10 zipt-17 nex-2 col-129 fhod-1 rhr-1 rpl-23 gpc-1 lron-14 dnj-11 unc-94 W05H12.1 Y75B7AR.1 eif-3.E ldb-1
F11F1.1 rps-23 atf-6 qua-1 Y82E9BR.3 pgm-1 flwr-1 copa-1 semo-1 rbm-28 best-24 clic-1 hpo-11 rbm-39 T22C1.6 agr-1 anmt-1 csn-5 nath-10 T12A2.3 bbs-2 ketn-1 mksr-1 F19B6.1 Y73F4A.2
phy-2 mrpl-20 ccch-1 mrps-17 mdt-8 nrd-1 asm-1 unc-89 pmp-5 egli-1 C50D2.2 xbx-1 R53.4 tdo-2 sfxn-1.5 myo-5 ift-20 lip-1 dyf-11 haf-7 mrpl-40 mgrn-1 sma-2 btbd-10 frl-1
rgef-1 crim-1 sec-61.G atn-1 lrp-2 got-1.2 R07E5.7 unc-98 adss-1 sup-12 pat-12 kars-1 lgc-37 T09B4.8 cyn-7 pkn-1 dyla-1 scav-3 lim-8 mrp-5 sod-3 T22D1.3 alg-1 nucb-1 cul-3
F09E5.3 grd-13 nhr-63 pat-3 rpl-18A mkk-4 ttm-5 unc-54 cct-2 mtr-4 alh-6 mce-1 mec-4 epc-1 rpl-38 clp-9 nhr-47 tin-44 gfat-1 vps-45 idhb-1 sqst-1 cdf-1 zipt-7.1 K04F10.2
C27D8.4 dnj-7 Y54G2A.18 srh-11 larp-1 lgc-34 mrpl-16 myo-2 tbc-10 srlf-1 tpa-1 acr-15 rpl-19 eif-3.B tsn-1 tmed-10 pak-2 ptr-19 acdh-11 vha-12 ccdc-149 rnf-145 ngp-1 vha-13 T04B2.3
uig-1 nhl-1 eif-3.H pdhb-1 F10E7.5 F46H5.4 rgl-1 nhr-226 vit-6 W08F4.3 trhr-1 nhr-58 ifc-2 nhr-41

Genes expressed here: partial, WBPaper00004623 (10):
- ins-1 (Insulin-like peptide INSL5)
- ins-2 (putative insulin-like peptide beta-type 2)
- ins-22 (putative insulin-like peptide alpha-type 2)
- ins-23 (putative insulin-like peptide alpha-type 3)
- ins-3 (putative insulin-like peptide beta-type 3)
- ins-4 (putative insulin-like peptide beta-type 1)
- ins-5 (Putative insulin-like peptide beta-type 6)
- ins-6 (putative insulin-like peptide beta-type 5)
- ins-7 (Insulin-like peptide 7;putative insulin-like peptide beta-type 4)
- ins-8 (INSulin related)

Genes expressed here: partial, WBPaper00029055 (16):
zfh-2 ceh-32 snpc-1.3 unc-42 pie-1 ceh-14 sprp-4 ceh-27 lin-31 Y5F2A.4 vab-7 ztf-25 ceh-43 phyh-1 ceh-10 nfya-1

Identifier: WBbt:0006749
Parent terms: is a Anatomy; part of head; part of somatic nervous system
